# Cowden syndrome 7

Organism: Saccharomyces cerevisiae S288C
Source: Alliance of Genome Resources disease annotations
Evidence codes: IEA electronic annotation

A Cowden syndrome that has material basis in heterozygous mutation in the SEC23B gene on chromosome 20p11.

Associated genes (1):
- SEC23 (GTPase-activating protein SEC23): implicated via orthology, IEA based on SEC23B (Hsa)

Identifier: DOID:0081003
Synonyms: CWS7
Parent terms: is a autosomal dominant disease; is a Cowden syndrome
